GTEx eQTL 2025
Organism: Homo sapiens
Source: Harmonizome
Significance values for all gene-SNP pairs testing likelihood that SNP affects gene expression

MRPL34 (chr19_17309039_T_C_b38; SNP on Chromosome 19 (Genotype Tissue Expression, rs7252571))
C17orf100 (chr17_6654176_T_C_b38; SNP on Chromosome 17 (Genotype Tissue Expression, rs9913016))
WDR6 (chr3_49038555_C_G_b38; SNP on Chromosome 3 (Genotype Tissue Expression, rs12637037))
NPC1 (chr18_23528649_T_C_b38; SNP on Chromosome 18 (Genotype Tissue Expression, rs58609749))
ADHFE1, VXN (chr8_66466555_C_CTG_b38; SNP on Chromosome 8 (Genotype Tissue Expression, rs376078729))
ITGB5 (chr3_124876108_T_C_b38; SNP on Chromosome 3 (Genotype Tissue Expression, rs1948696))
CHST8 (chr19_33497223_C_T_b38; SNP on Chromosome 19 (Genotype Tissue Expression, rs62100695))
CST3 (chr20_23612077_T_C_b38; SNP on Chromosome 20 (Genotype Tissue Expression, rs17751897))
NSUN4 (chr1_46360148_A_G_b38; SNP on Chromosome 1 (Genotype Tissue Expression, rs6681476))
ONECUT3 (chr19_1782799_A_G_b38; SNP on Chromosome 19 (Genotype Tissue Expression, rs757528))
PRR13 (chr12_53449760_C_A_b38; SNP on Chromosome 12 (Genotype Tissue Expression, rs111379945))
CCDC40 (chr17_80047415_T_C_b38; SNP on Chromosome 17 (Genotype Tissue Expression, rs7212525))
DNAAF1 (chr16_84173491_C_G_b38; SNP on Chromosome 16 (Genotype Tissue Expression, rs7205835))
HLA-DQB2 (chr6_32643512_A_G_b38; SNP on Chromosome 6 (Genotype Tissue Expression, rs9272969))
ZFP41 (chr8_143280924_C_A_b38; SNP on Chromosome 8 (Genotype Tissue Expression, rs4419827))
HLA-DQB2 (chr6_32659340_C_A_b38; SNP on Chromosome 6 (Genotype Tissue Expression, rs9273399))
ZNF233 (chr19_44274252_A_C_b38; SNP on Chromosome 19 (Genotype Tissue Expression, rs1233428))
GPR153 (chr1_6259077_A_G_b38; SNP on Chromosome 1 (Genotype Tissue Expression, rs28368905))
CXCR6, FYCO1 (chr3_45983179_T_C_b38; SNP on Chromosome 3 (Genotype Tissue Expression, rs931704))
RCBTB1 (chr13_49585356_T_A_b38; SNP on Chromosome 13 (Genotype Tissue Expression, rs7994201))
GBA1 (chr1_155238856_T_C_b38; SNP on Chromosome 1 (Genotype Tissue Expression, rs7416991))
ZBTB32 (chr19_35728308_A_G_b38; SNP on Chromosome 19 (Genotype Tissue Expression, rs231592))
STK39 (chr2_241111131_A_G_b38; SNP on Chromosome 2 (Genotype Tissue Expression, rs3815296))
PLLP (chr16_57263763_C_T_b38; SNP on Chromosome 16 (Genotype Tissue Expression, rs77467064))
NMRK1 (chr9_75083013_C_G_b38; SNP on Chromosome 9 (Genotype Tissue Expression, rs2273767))
ST20-MTHFS (chr15_79893345_T_A_b38; SNP on Chromosome 15 (Genotype Tissue Expression, rs62028020))
RANBP17 (chr5_170846081_T_C_b38; SNP on Chromosome 5 (Genotype Tissue Expression, rs13182465))
ADCY7 (chr16_50331225_C_T_b38; SNP on Chromosome 16 (Genotype Tissue Expression, rs34222100))
NBPF3 (chr1_21445674_C_G_b38; SNP on Chromosome 1 (Genotype Tissue Expression, rs4654746))
MICA (chr6_31410648_A_G_b38; SNP on Chromosome 6 (Genotype Tissue Expression, rs1051786))
